# thioredoxin-disulfide reductase activity (GO:0004791)

Organism: Homo sapiens
Source: miEAA, GO Annotations indirect mature

microRNAs (100):
hsa-let-7b-5p, hsa-let-7e-5p, hsa-miR-1-3p, hsa-miR-106b-5p, hsa-miR-1206, hsa-miR-124-3p, hsa-miR-124-5p, hsa-miR-1251-5p, hsa-miR-1257, hsa-miR-1287-3p, hsa-miR-1298-5p, hsa-miR-1301-3p, hsa-miR-1323, hsa-miR-1468-3p, hsa-miR-149-5p, hsa-miR-155-5p, hsa-miR-17-3p, hsa-miR-186-5p, hsa-miR-219b-5p, hsa-miR-222-3p, hsa-miR-26b-5p, hsa-miR-296-5p, hsa-miR-30a-3p, hsa-miR-30c-2-3p, hsa-miR-30d-3p,
hsa-miR-30e-3p, hsa-miR-3120-5p, hsa-miR-3121-3p, hsa-miR-3150b-3p, hsa-miR-3173-3p, hsa-miR-32-5p, hsa-miR-34a-5p, hsa-miR-3611, hsa-miR-3613-3p, hsa-miR-3664-5p, hsa-miR-371b-5p, hsa-miR-373-5p, hsa-miR-3929, hsa-miR-409-3p, hsa-miR-421, hsa-miR-4272, hsa-miR-4434, hsa-miR-4476, hsa-miR-4478, hsa-miR-4516, hsa-miR-4522, hsa-miR-4529-5p, hsa-miR-4533, hsa-miR-4662a-5p, hsa-miR-4672,
hsa-miR-4707-5p, hsa-miR-4709-5p, hsa-miR-4714-3p, hsa-miR-4716-3p, hsa-miR-4723-5p, hsa-miR-4743-5p, hsa-miR-4779, hsa-miR-4784, hsa-miR-504-5p, hsa-miR-505-3p, hsa-miR-5191, hsa-miR-548aj-5p, hsa-miR-548aw, hsa-miR-548f-5p, hsa-miR-548g-5p, hsa-miR-548o-3p, hsa-miR-548x-5p, hsa-miR-5587-5p, hsa-miR-5684, hsa-miR-5698, hsa-miR-5700, hsa-miR-5703, hsa-miR-616-5p, hsa-miR-619-5p, hsa-miR-6506-5p,
hsa-miR-6510-3p, hsa-miR-652-3p, hsa-miR-671-5p, hsa-miR-6762-3p, hsa-miR-6765-3p, hsa-miR-6768-5p, hsa-miR-6770-5p, hsa-miR-6784-5p, hsa-miR-6794-5p, hsa-miR-6825-5p, hsa-miR-6840-5p, hsa-miR-6853-3p, hsa-miR-6870-5p, hsa-miR-6876-5p, hsa-miR-6882-5p, hsa-miR-6888-3p, hsa-miR-6891-5p, hsa-miR-7106-5p, hsa-miR-7111-5p, hsa-miR-7159-5p, hsa-miR-765, hsa-miR-7851-3p, hsa-miR-889-5p, hsa-miR-92a-3p, hsa-miR-92b-3p
